combined oxidative phosphorylation deficiency 4
Rattus norvegicus, Rat Genome Database disease ontology annotations

A combined oxidative phosphorylation deficiency that has material basis in homozygous or compound heterozygous mutation in the TUFM gene on chromosome 16p11.2.

Identifier: DOID:0111494
Synonyms: COMBINED OXIDATIVE PHOSPHORYLATION DEFECT TYPE 4; COXPD4; TUFM-RELATED CONDITION
Parent terms: is a autosomal recessive disease; is a combined oxidative phosphorylation deficiency
Evidence codes: ISO sequence orthology

Genes annotated directly (1):
- Tufm (Tu translation elongation factor, mitochondrial): ISO from CTD; ISO from OMIM; ISO from ClinVar PMID:17160893
